# GOBP_COMPLEMENT_ACTIVATION_CLASSICAL_PATHWAY

Organism: Mus musculus
Source: MSigDB 2026.2.Mm, GO biological process

complement activation, classical pathway

Members (29):
AI182371, C1qa, C1qb, C1qc, C1ra, C1rb, C1s1, C1s2, C2, C3, C4a, C4b, C4bp, Cd46, Cd55, Cr1l, Cr2, Crp, Hc, Igha, Ighe, Ighg1, Ighg2b, Ighg2c, Ighg3,
Ighm, Susd4, Trem2, Zp3r

Exact source: GO:0006958
